Organism: Mus musculus
Source: MSigDB 2026.2.Mm, GO biological process

Members (14):
- Fgf2 (fibroblast growth factor 2)
- Gsx1 (GS homeobox 1)
- Drd2 (dopamine receptor D2)
- Wnt4 (WNT family member 4)
- Fgf8 (fibroblast growth factor 8)
- Ghrh (growth hormone releasing hormone)
- Prop1 (paired like homeodomain factor 1)
- Sox2 (SRY (sex determining region Y)-box 2)
- Hes1 (hes family bHLH transcription factor 1)
- Slc6a3 (solute carrier family 6 (neurotransmitter transporter, dopamine), member 3)
- Ghrhr (growth hormone releasing hormone receptor)
- Bmp2 (bone morphogenetic protein 2)
- Duox2 (dual oxidase 2)
- Pou1f1 (POU domain, class 1, transcription factor 1)

Gene list: GOBP_ADENOHYPOPHYSIS_DEVELOPMENT
adenohypophysis development
Exact source: GO:0021984
